Organism: Homo sapiens
Source: Enrichr library Elsevier Pathway Collection
Set type: genes taking part in a curated pathway
Resource: http://www.transgene.ru/disease-pathways/

Genes (47):
AKT1, BAD, BCL2, BCL2L1, BIRC5, CCND1, CXCL8, EIF4E, EIF4EBP1, ELK1, FOS, GRB2, HIF1A, ICAM1, IGF1, IGF1R, IL6, IL6R, IL6ST, IRS1, JAK1, JAK2, KDR, MAP2K1, MAP2K2,
MAPK1, MAPK3, MCL1, MMP2, MMP9, MTOR, MYC, PDPK1, PTPN11, RAF1, RPS6, RPS6KB1, SHC1, SOS1, SRC, STAT1, STAT3, TNF, TP53, TYK2, VCAM1, VEGFA

Set: IL6/IGF1/VEGFA Signaling in Multiple Myeloma
